Organism: Mus musculus
Source: miEAA, miRTarBase mature

microRNAs (2):
mmu-miR-223-3p mmu-miR-30e-5p

microRNA set: Cacng7
